Relations of Homo sapiens DAP in MSigDB transcription factor motif sets, through Pathway Commons

DAP has its expression controlled by CRX; HIF1A.